Organism: Homo sapiens
Source: ChEA3 tissue library, liver
Content: genes co-expressed with the factor in samples of this tissue

Co-expressed genes (300):
HOXD8, HOXA10, HOXA9, HOXA11, HOXD11, HOXA7, HOXD4, APLN, ADAMTS18, HOXA6, MMRN1, HSPD1P16, LAMA4, LBX1, CRIM1, SNAPC1, RAX, TXNDC5, ACVRL1, AC009336.19, R3HDM2P1, UNCX, PNMA2, PLOD2, CCDC140,
PAX3, MMRN2, RP11-460B17.1, AKAP12, ECSCR, EGFL7, PROCR, VWF, BHLHE23, MCAM, ABCA3, CH17-296N19.1, HOXA5, CYP26C1, RP11-298A10.2, PCDH10, DCHS1, ZNF355P, CEP55, SLC32A1, TINAGL1, EFEMP1, CAV1, MICB, NKX3-2,
PFKP, KIAA1549L, HOXD10, EHD4, SPACDR, PPM1F, CDH5, TIE1, EPB41L3, HMX2, PLXNA2, ELAPOR2, ODAD2, OR2BH1P, PTX3, LRP8, BCR, GLCE, KSR2, MYCT1, SERPINE1, STX6, BMAL2, TUBB6, RGS5,
RPS20P31, CRYBG3, HTR1B, PECAM1, SLC6A8, RP11-331F4.4, CNTNAP3, SPOCK1, FEZF1, MYO5A, HOXA4, EEF1A1, OLIG2, HSPA12B, PLA2G3, DNAH11, NEUROG2, IGKV1OR-2, ESM1, EDN1, EPAS1, HOXD9, BMP6, SASH1, TRPC4,
GALNT1, CAVIN1, DNAH8, VEGFC, TEAD4, HHIP, GATA2, KCNAB1, SMURF2, FRMPD4, IGKV1OR-3, CEP170, HOXD1, HOXB7, MTHFD1L, FGD5, WSCD1, KLHL4, PPM1G, POFUT4, ARHGEF28, RP11-460N11.2, BMX, NUDCD1, POU4F1,
TBX1, MYOF, LMNB2, SWAP70, SEMA3F, CD59, ADGRG6, RELL1, ABL2, ERCC2, MGARP, MYOM3, IRX4, COL13A1, SPATS2, CDYL2, EN2, MECOM, LOX, BCAR1, RPEP1, SLC6A6, HOXB4, BLID, SP9,
SHISA8, PTPN14, SAP30, NXN, ZIC2, KIF20A, HOXA3, AP005901.1, SLC7A11, TMEM158, EIF2S3B, AFAP1, IMPDH1, THBS1, CD9, ALKBH5, CCDC190, EPHA8, ZDHHC13, FAM216A, SNRK, ISL2, FLT1, WRNIP1, SBK2,
EMCN, CDCP1, FLNB, PKN3, NLGN1, CCNY, RP11-295P22.2, DHH, FOXC1, PLEKHG4, BNIP3P4, SPHK1, AC243687.1, LSM11, MRGBP, PTGFRN, OR7E2P, TNFRSF10D, PLCB3, PKN1, CALCRL, GRIK5, SMS, FOXK2, DTD1,
FLNA, MYH9, PRC1, PREX2, CEP250, VWFP1, AC092664.1, ECE1, RBM17P3, HMX3, GBX2, DDN, PHF19, RP11-1H8.4, PPP1R14B, ICAM2, TRIM65, CNTNAP3B, RPS2, NKX6-1, LATS2, PRR11, SLC9C2, DNAAF5, ARSJ,
FBXL19, RPSAP52, EFTUD2, NYAP1, KBTBD11-OT1, FOXG1, RP11-161H23.10, TRIO, ALYREF, PALM, TRIP13, SLFN11, KIF5B, RP11-101E3.5, FEZ2, CCT4, NFU1P2, DNASE1L1, ITGA5, P3H3, NME2, NOS3, RP11-57K17.1, PIEZO1, ADSS2,
ADGRL4, ARFGEF3, LUZP1, MFNG, CDT1, CTNNAL1, AC098826.5, CLEC14A, NUTM1, RIC1, MNX1, DDX55P1, SHE, SHROOM4, NRN1, ULBP1, CCDC86, ARAP3, CDCA4, CSE1L, HOMER3, NRIP3, SNRPB, RPS10, AXL,
AKT3, NPTX1, EPOP, FAM43A, XXYLT1, EBF2, PLXND1, RP11-356I18.1, GNA11, IQGAP3, DNAJC5, TPM4, SYNJ2, NCR3LG1, INSM1, NLE1, EEF2, LHX4, SLC12A3, AURKA, PLK1, TNPO1, KISS1R, GAS2L3, SSRP1

Transcription factor: HOXD3 (homeobox D3)
